GO term: nucleoside diphosphate phosphatase activity
Species: Rattus norvegicus
Database: Gene Ontology annotations
Description: Catalysis of the reaction: a nucleoside diphosphate + H2O = a nucleoside monophosphate + phosphate.
Identifier: GO:0017110
Synonyms: nucleoside diphosphatase activity; nucleoside-diphosphatase activity
Parent terms: is a pyrophosphatase activity
Child terms with annotated genes: GDP phosphatase activity (10); CDP phosphatase activity (6); ADP phosphatase activity (10); 8-oxo-dGDP phosphatase activity (3); 8-oxo-GDP phosphatase activity (1); 8-hydroxy-dADP phosphatase activity (1); UDP phosphatase activity (8); dIDP phosphatase activity (1); IDP phosphatase activity (7)
Aspect: molecular function
Evidence codes: EXP inferred from experiment; IDA direct assay; IEA electronic annotation; ISO sequence orthology; ISS sequence or structural similarity

Genes annotated directly (11):
- Entpd4 (ectonucleoside triphosphate diphosphohydrolase 4): enables, ISO
- Entpd5 (ectonucleoside triphosphate diphosphohydrolase 5): enables, IEA; ISS; ISO
- Entpd8 (ectonucleoside triphosphate diphosphohydrolase 8): enables, EXP PMID:17095758; IEA; ISO
- Entpd3 (ectonucleoside triphosphate diphosphohydrolase 3): enables, IEA; ISO
- Cant1 (calcium activated nucleotidase 1): enables, EXP PMID:12167635; IEA; ISO
- Entpd1 (ectonucleoside triphosphate diphosphohydrolase 1): enables, IDA PMID:22100451; IDA PMID:9221928; IDA PMID:9364474; ISS; 2 more
- Nudt18 (nudix hydrolase 18): enables, IEA
- Npdc1 (neural proliferation, differentiation and control, 1): enables, IEA
- Entpd2 (ectonucleoside triphosphate diphosphohydrolase 2): enables, ISS; IEA; ISO
- Nudt5 (nudix hydrolase 5): enables, IEA; ISO
- Entpd6 (ectonucleoside triphosphate diphosphohydrolase 6): enables, IDA PMID:11042118; IEA; ISO

Further genes annotated to more specific terms (8):
Gbp1, Slc25a42, Adprm, Gbp7, Alpl, Nudt16, Nudt15, Pgp
